AARS2
Homo sapiens, miEAA, NPInter mature

microRNAs (2):
hsa-miR-23b-3p, hsa-miR-378a-5p
